Relations of Homo sapiens PCBP4 in curated interaction databases, through Pathway Commons

PCBP4 interacts with ABCB9 (BioGRID) [PMID 33961781]; BAG1 (BioGRID) [PMID 33961781]; BAG5 (BioGRID) [PMID 33961781]; CSPG4 (IntAct/BioGRID) [PMID 26186194, 28514442, 33961781]; DYNC1H1 (BioGRID) [PMID 33961781]; DYNC1LI2 (IntAct/BioGRID) [PMID 28514442]; EZH2 (BioGRID) [PMID 36517590]; FAM185A (BioGRID) [PMID 35831314]; GTF2A2 (BioGRID) [PMID 33961781]; GTPBP10 (IntAct/BioGRID) [PMID 26186194, 28514442]; HEXIM1 (BioGRID) [PMID 29845934]; HSPA4 (BioGRID) [PMID 33961781]; HSPA8 (IntAct/BioGRID) [PMID 30021884, 33961781]; KIF14 (BioGRID) [PMID 31586073]; LYST (BioGRID) [PMID 11984006]; MEPCE (BioGRID) [PMID 29845934]; MIEN1 (BioGRID) [PMID 33961781]; MRPL53 (BioGRID) [PMID 33961781]; MRPS18C (BioGRID) [PMID 33961781]; NBDY (BioGRID) [PMID 35831314]; PCBP1 (IntAct/BioGRID/HPRD) [PMID 16713569, 23640898]; PHF5A (BioGRID) [PMID 33961781]; PPDPFL (BioGRID) [PMID 33961781]; PPID (IntAct/BioGRID) [PMID 26186194, 28514442, 33961781]; PSMD14 (BioGRID) [PMID 30745168].
PCBP4 interacts with QKI (IntAct/BioGRID/HPRD) [PMID 16713569]; RBFOX1 (IntAct/BioGRID/HPRD) [PMID 16713569]; RLIM (BioGRID) [PMID 33961781]; RNF138 (IntAct/BioGRID/HPRD) [PMID 16713569]; SAV1 (BioGRID) [PMID 33961781]; SEMA7A (BioGRID) [PMID 35831314]; SPMIP9 (BioGRID) [PMID 33961781]; SSR3 (BioGRID) [PMID 33961781]; TMEM126A (BioGRID) [PMID 33961781]; TRIM11 (IntAct/BioGRID) [PMID 26186194, 28514442, 33961781]; TRIM67 (BioGRID) [PMID 36215168]; TUSC2 (BioGRID) [PMID 33961781]; TXNDC8 (BioGRID) [PMID 33961781]; VPS4A (BioGRID) [PMID 33961781]; WBP11 (BioGRID) [PMID 34133714]; ZNF664 (BioGRID) [PMID 33961781]; ZNG1C (BioGRID) [PMID 33961781].